Compound: IMIQUIMOD
Species: Homo sapiens
Database: DSigDB
Evidence: approved drug, ChEMBL activity

Targets (1):
- GMNN (geminin DNA replication inhibitor): Potency 580.5 nM
